Organism: Mus musculus
Source: miEAA, miRTarBase mature

microRNAs (1):
mmu-miR-30e-5p

microRNA set: C130071C03Rik
